Organism: Homo sapiens
Source: DSigDB
Evidence: text mining of abstracts

Genes named with it (5):
- GLRX (glutaredoxin): PMID 23022439, 23022439, 22634633, 22634633, 20382110, 23157290
- MSRB1 (methionine sulfoxide reductase B1): PMID 23437085, 19686038, 23552991, 19914833, 24212093, 23776515
- MSRB2 (methionine sulfoxide reductase B2): PMID 23776515, 19874542, 19874542, 20236937, 21909460, 22943306
- MTRR (5-methyltetrahydrofolate-homocysteine methyltransferase reductase): PMID 23401556, 22628550, 19874542, 20236937, 22943306, 23157290
- TXN (thioredoxin): PMID 21570393, 21570393, 22628550, 23776515, 23283574, 21345799

Compound: DL-Methionine sulfoxide
